Organism: Danio rerio
Source: Alliance of Genome Resources disease annotations
Evidence codes: IEA electronic annotation

Associated genes (1):
- tmc1 (transmembrane channel-like 1): implicated via orthology, IEA based on TMC1 (Hsa), Tmc1 (Mmu)

Disease: autosomal recessive nonsyndromic deafness 7
An autosomal recessive nonsyndromic deafness that is characterized by prelingual onset with severe to profound, stable hearing loss and has material basis in mutation in the TMC1 gene on chromosome 9q21.
Identifier: DOID:0110520
Synonyms: autosomal recessive deafness 11; autosomal recessive deafness 7; AUTOSOMAL RECESSIVE NONSYNDROMIC HEARING LOSS 7; DFNB11; DFNB7
Parent terms: is a autosomal recessive nonsyndromic deafness
